GO term: trans-Golgi network membrane
Species: Homo sapiens
Database: Gene Ontology annotations
Description: The lipid bilayer surrounding any of the compartments that make up the trans-Golgi network.
Identifier: GO:0032588
Synonyms: trans Golgi network membrane
Parent terms: is a organelle membrane; part of trans-Golgi network
Child terms with annotated genes: cytoplasmic side of trans-Golgi network membrane (3)
Aspect: cellular component
Evidence codes: EXP inferred from experiment; IBA biological aspect of ancestor; IC inferred by curator; IDA direct assay; IEA electronic annotation; IMP mutant phenotype; ISS sequence or structural similarity; NAS non-traceable author statement; TAS traceable author statement

Genes annotated directly (50):
- CLIP3 (CAP-Gly domain containing linker protein 3): located in, IDA PMID:11854307; IMP PMID:15262990
- AP1S2 (adaptor related protein complex 1 subunit sigma 2): located in, NAS PMID:15377783; TAS
- STX6 (syntaxin 6): located in, TAS; ISS; IEA
- TEPSIN (TEPSIN adaptor related protein complex 4 accessory protein): is active in, IBA | located in, IDA PMID:26542808
- CRACR2A (calcium release activated channel regulator 2A): located in, IDA PMID:27016526
- TTPAL (alpha tocopherol transfer protein like): located in, IEA
- ATP7A (ATPase copper transporting alpha): is active in, IDA PMID:27337370 | located in, ISS; IEA
- TMEM79 (transmembrane protein 79): is active in, IBA | located in, ISS; IEA
- CALN1 (calneuron 1): is active in, IBA | located in, IDA PMID:19338761; IEA
- KIAA0319L (KIAA0319 like): located in, IDA PMID:26814968
- ATP9A (ATPase phospholipid transporting 9A): located in, IDA PMID:27733620; IDA PMID:30213940
- CLBA1 (clathrin binding box of aftiphilin containing 1): is active in, IBA | located in, IEA
- STING1 (stimulator of interferon response cGAMP interactor 1): is active in, IDA PMID:39947179
- BAIAP3 (BAI1 associated protein 3): is active in, IBA | located in, IDA PMID:28626000
- AP1S3 (adaptor related protein complex 1 subunit sigma 3): located in, NAS PMID:15377783; TAS; IEA
- RAB11A (RAB11A, member RAS oncogene family): located in, IDA PMID:25673879
- AP1M2 (adaptor related protein complex 1 subunit mu 2): located in, NAS PMID:27057418; TAS; IEA
- MYO1B (myosin IB): colocalizes with, IDA PMID:21666684
- CABP7 (calcium binding protein 7): is active in, IBA | located in, IDA PMID:19338761; IEA
- AP1B1 (adaptor related protein complex 1 subunit beta 1): located in, NAS PMID:15377783; NAS PMID:27057418; TAS
- ATP7B (ATPase copper transporting beta): located in, IDA PMID:9837819; IEA
- CD2AP (CD2 associated protein): is active in, IEA
- AP1G1 (adaptor related protein complex 1 subunit gamma 1): located in, NAS PMID:15377783; NAS PMID:27057418; TAS
- SLC9A8 (solute carrier family 9 member A8): is active in, IBA | located in, IDA PMID:15522866; IDA PMID:20719963
- ASAP1 (ArfGAP with SH3 domain, ankyrin repeat and PH domain 1): is active in, IBA | located in, IDA PMID:25673879
- ARFIP2 (ARF interacting protein 2): is active in, IBA | located in, IDA PMID:23695357; IEA
- LGR5 (leucine rich repeat containing G protein-coupled receptor 5): located in, IDA PMID:23439653
- SCAMP2 (secretory carrier membrane protein 2): is active in, IBA | located in, IDA PMID:15840657
- AP1M1 (adaptor related protein complex 1 subunit mu 1): located in, NAS PMID:15377783; TAS; IEA
- AFTPH (aftiphilin): is active in, IBA | located in, IEA
- ST3GAL1 (ST3 beta-galactoside alpha-2,3-sialyltransferase 1): located in, IDA PMID:9182658
- SLC30A6 (solute carrier family 30 member 6): located in, IDA PMID:19366695
- TMEM165 (transmembrane protein 165): located in, IDA PMID:23575229
- RAB11FIP3 (RAB11 family interacting protein 3): located in, IDA PMID:25673879
- CLVS2 (clavesin 2): located in, TAS; IEA
- NLRP3 (NLR family pyrin domain containing 3): is active in, IDA PMID:30487600
- AP1S1 (adaptor related protein complex 1 subunit sigma 1): located in, NAS PMID:15377783; NAS PMID:27057418; TAS; IEA
- STX11 (syntaxin 11): located in, IDA PMID:10036234
- RAB31 (RAB31, member RAS oncogene family): is active in, IBA | located in, IDA PMID:17678623
- VPS13B (vacuolar protein sorting 13 homolog B): located in, IDA PMID:21865173
- GNAS (GNAS complex locus): located in, IDA PMID:7997272
- CPTP (ceramide-1-phosphate transfer protein): is active in, EXP PMID:23863933
- SLC30A5 (solute carrier family 30 member 5): located in, IDA PMID:19366695
- SCAMP5 (secretory carrier membrane protein 5): is active in, IBA | located in, IDA PMID:15840657
- FUT9 (fucosyltransferase 9): located in, IDA PMID:18395013
- NDST1 (N-deacetylase and N-sulfotransferase 1): located in, IDA PMID:9230113
- FCMR (Fc mu receptor): located in, IDA PMID:21908732
- GOLPH3L (golgi phosphoprotein 3 like): located in, IC PMID:23345592
- ARFIP1 (ARF interacting protein 1): is active in, IBA | located in, IDA PMID:23695357; IEA
- CLVS1 (clavesin 1): located in, TAS; IEA

Genes annotated directly: located in, TAS (52):
- AP4B1 (adaptor related protein complex 4 subunit beta 1)
- AP4E1 (adaptor related protein complex 4 subunit epsilon 1)
- AP4M1 (adaptor related protein complex 4 subunit mu 1)
- AP4S1 (adaptor related protein complex 4 subunit sigma 1)
- APP (amyloid beta precursor protein)
- ARFRP1 (ARF related protein 1)
- ARL1 (ARF like GTPase 1)
- CD74 (CD74 molecule)
- CLTA (clathrin light chain A)
- CLTC (clathrin heavy chain)
- COG1 (component of oligomeric golgi complex 1)
- COG2 (component of oligomeric golgi complex 2)
- COG3 (component of oligomeric golgi complex 3)
- COG4 (component of oligomeric golgi complex 4)
- COG5 (component of oligomeric golgi complex 5)
- COG6 (component of oligomeric golgi complex 6)
- COG7 (component of oligomeric golgi complex 7)
- COG8 (component of oligomeric golgi complex 8)
- HLA-DPA1 (major histocompatibility complex, class II, DP alpha 1)
- HLA-DPB1 (major histocompatibility complex, class II, DP beta 1)
- HLA-DQA1 (major histocompatibility complex, class II, DQ alpha 1)
- HLA-DQA2 (major histocompatibility complex, class II, DQ alpha 2)
- HLA-DQB1 (major histocompatibility complex, class II, DQ beta 1)
- HLA-DQB2 (major histocompatibility complex, class II, DQ beta 2)
- HLA-DRA (major histocompatibility complex, class II, DR alpha)
- HLA-DRB1 (major histocompatibility complex, class II, DR beta 1)
- HLA-DRB3 (major histocompatibility complex, class II, DR beta 3)
- HLA-DRB4 (major histocompatibility complex, class II, DR beta 4)
- HLA-DRB5 (major histocompatibility complex, class II, DR beta 5)
- HTR7 (5-hydroxytryptamine receptor 7)
- IGF2R (insulin like growth factor 2 receptor)
- M6PR (mannose-6-phosphate receptor, cation dependent)
- RAB43 (RAB43, member RAS oncogene family)
- RAB6A (RAB6A, member RAS oncogene family)
- RAB8A (RAB8A, member RAS oncogene family)
- RAB9A (RAB9A, member RAS oncogene family)
- RABEPK (Rab9 effector protein with kelch motifs)
- RGP1 (RGP1 partner of RAB6A GEF complex)
- RHOBTB3 (Rho related BTB domain containing 3)
- RIC1 (RIC1 partner of RAB6A GEF complex)
- SLC24A5 (solute carrier family 24 member 5)
- STX10 (syntaxin 10)
- STX16 (syntaxin 16)
- SYS1 (SYS1 golgi trafficking protein)
- USP6NL (USP6 N-terminal like)
- VAMP3 (vesicle associated membrane protein 3)
- VAMP4 (vesicle associated membrane protein 4)
- VPS51 (VPS51 subunit of GARP complex)
- VPS52 (VPS52 subunit of GARP complex)
- VPS53 (VPS53 subunit of GARP complex)
- VPS54 (VPS54 subunit of GARP complex)
- VTI1A (vesicle transport through interaction with t-SNAREs 1A)

Genes annotated directly: is active in, IBA (5):
PICK1, SCAMP1, SCAMP3, SCAMP4, SLC66A2

Genes annotated directly: located in, ISS; IEA (7):
- ATP2C2 (ATPase secretory pathway Ca2+ transporting 2)
- PLD4 (phospholipase D family member 4)
- BOK (BCL2 family apoptosis regulator BOK)
- HID1 (HID1 domain containing)
- MMP24 (matrix metallopeptidase 24)
- BPNT2 (3'(2'), 5'-bisphosphate nucleotidase 2)
- NSG1 (neuronal vesicle trafficking associated 1)

Genes annotated directly: located in, ISS (5):
- KIF13A (kinesin family member 13A)
- LGR6 (leucine rich repeat containing G protein-coupled receptor 6)
- LLGL1 (LLGL scribble cell polarity complex component 1)
- MARCHF1 (membrane associated ring-CH-type finger 1)
- NSG2 (neuronal vesicle trafficking associated 2)

Complexes and other annotated entities (4):
- Ubiquitous AP-1 Adaptor complex, sigma1b variant: located in, NAS PMID:15377783
- Ubiquitous AP-1 Adaptor complex, sigma1a variant: located in, NAS PMID:15377783
- Endothelial AP-1 Adaptor complex, sigma1a variant: located in, NAS PMID:27057418
- Ubiquitous AP-1 Adaptor complex, sigma1c variant: located in, NAS PMID:15377783

Further genes annotated to more specific terms (3):
ARF1, CERK, PI4KB
